# ZNF85 (zinc finger protein 85)

Organism: Homo sapiens
Source: ChEA3 tissue library, adipose
Content: genes co-expressed with the factor in samples of this tissue

Co-expressed genes (300):
KCNIP4, NSUN6, VENTXP4, RP11-124D2.7, SERPINE3, AL353662.1, GAPDHP33, CSTL1, ZCCHC4, KB-67B5.12, PARP4P2, RPL3P8, GAPDHP2, RPL7AP64, RP11-832N8.1, SERINC4, ALDH8A1, UTS2, EIF3LP2, RP11-196I18.3, ZSCAN12P1, C10orf95, FTLP3, C8orf44, RP11-110J1.2,
TESK2, GLIPR1L2, ASGR1, SPP2, BHLHE22, HOXA1, FGF9, CTU2, SUV39H2, RP11-804M7.1, OTUD3, GBA1LP, LUZP2, CEP57L1, ZKSCAN4, FAM86EP, FRMPD1, ZNG1B, SIGLEC7, IL12RB1, PPBP, C17orf107, ZNF829, RPL6P27, ZSCAN21,
ANKAR, DCAF10, KLC3, PTPRT, BTBD10, BCL2L11, ZNF518B, NAPB, ADRA2B, CENPI, ANKMY1, METTL2B, CLBA1, AC010886.2, WDR59, L3MBTL4, HSPBAP1, C3orf70, EEF1AKMT1, CHRNB2, RPSAP48, TRIM13, NDUFC2-KCTD14, POC1B, RNF8,
EXOC6, PIGB, ZNF398, RPL19P14, MTND5P11, GPATCH3, ZNF548, ZNF320, EPC2, RSPH3, CSNK2A3, ASCC1, HMGN5, NUTM2D, POU5F2, MIEF2, ZNF277, DNTTIP2, FOXJ2, TOGARAM2, YOD1, FAM184B, KLHL27, INTS7, PDZK1,
ZNF121, MITF, ZNF571, POMK, COMMD3-BMI1, C2orf92, NEUROD2, TOPORS, PRR14L, SNRNP35, RP5-862P8.2, ABHD17B, SYMPK, TSNARE1, IFT22, TUBB1, TTL, ZC2HC1A, POC1B-GALNT4, CFAP68, SELENOK, CEP295, AP4M1, PPARGC1B, DNM1P46,
PDCL3, GTF2B, GREB1, RPA3, CTR9, RALGAPA1, CC2D2A, DNAJC17, SP100, USP6NL, PALS2, CRIPT, ANP32A, RAB3D, ELP4, TNKS2, TEX2, GCM1, CASP2, CLEC12A, RPS6KA1, NSMCE3, BRIX1, RAB29, RBM12B,
ZNF226, SESN1, FBXO48, MOB1B, RBM15, UMPS, CRYBB2P1, PIGV, UBE2Q2P1, RAB27B, SRRM4, C16orf89, MCAT, GPALPP1, TCTN1, SUPT20H, P2RY13, POFUT4, HLA-L, NAMPTP1, IBA57, GRAP2, NUDCD2, ADAT1, ITGA2B,
TRIP4, RUNX1, DNAH1, INPP5B, CTBS, ALG10B, TRAPPC14, DCTN5, PTPN6, TTC28, CLCN5, PLAG1, OSBPL8, WHAMM, ZNF518A, KCNJ5, PEX11B, PSMG1, CDS2, CCDC57, FRS2, TSSC2, FBH1, RNF152, DHX38,
KAT14, ATAD3C, TIAM1, RP11-154D6.2, TENT5C, AHR, H2AC18, TRAPPC6B, FGF11, SUDS3, ZACN, ELP3, NFKBIE, BMAL2, MATK, PRPF38A, AP5M1, H2BC9, RP1-283E3.4, PGAP3, AHCYL2, PPP1R21, MAGEH1, LAMC2, C19orf25,
ZNG1A, TNFAIP8, XTBD1, PIGA, SAMTOR, PSMD12, CIITA, SLC2A13, TXNDC16, GUCY1A2, TRIM25, MTA3, ZNF644, KIT, C17orf58, EPB41L5, SPECC1, HOXD8, NLN, C1orf216, TRMT44, CAPN7, MCUB, CCDC9B, C5orf24,
ING1, HERPUD2, TUFT1, ZNF451, NAPG, INO80, RAB3GAP2, LINC02693, RHOF, DCAF1, NLK, CNNM2, DUSP22, DROSHA, SLCO2A1, NUP93, MTMR2, NPEPPS, TGFBRAP1, SLFN13, ZNRF1, TLK2, SLC25A32, PARD3, SRSF4,
TXNDC9, PLD1, CHL1, ANAPC1, RIPK1, H4C16, KCTD7, HGH1, SLC25A45, ZZEF1, ZSWIM6, RP11-488C13.1, CCDC144A, GPM6A, PRKAA1, LDLRAD3, NOX4, PEX16, SNRPD1, GRK6, SCLY, TPTEP1, SLC45A4, SLC33A1, SETMAR
